Relations of Homo sapiens SLC37A1 in curated interaction databases, through Pathway Commons

SLC37A1 interacts with ADRB2 (IntAct/BioGRID) [PMID 28298427]; CTNNB1 (BIND) [PMID 15304487]; DCAF4 (BioGRID) [PMID 30945288]; DENND4A (BIND) [PMID 14980218]; E2F4 (BIND) [PMID 15525513, 15782160]; ESR1 (BIND) [PMID 15304487, 15345050, 16009131]; FOXA1 (BIND) [PMID 16009131]; GPR35 (IntAct/BioGRID) [PMID 28298427]; GPR37 (IntAct/BioGRID) [PMID 28298427]; H3-4 (BIND) [PMID 15680324]; H4C1 (BIND) [PMID 15345777]; H4C11 (BIND) [PMID 15345777]; H4C12 (BIND) [PMID 15345777]; H4C13 (BIND) [PMID 15345777]; H4C14 (BIND) [PMID 15345777]; H4C15 (BIND) [PMID 15345777]; H4C16 (BIND) [PMID 15345777]; H4C2 (BIND) [PMID 15345777]; H4C3 (BIND) [PMID 15345777]; H4C4 (BIND) [PMID 15345777]; H4C5 (BIND) [PMID 15345777]; H4C6 (BIND) [PMID 15345777]; H4C8 (BIND) [PMID 15345777]; H4C9 (BIND) [PMID 15345777]; HEATR6 (BIND) [PMID 16009131].
SLC37A1 interacts with HNRNPL (BioGRID) [PMID 28611215]; HTR2B (IntAct/BioGRID) [PMID 28298427]; MED1 (BIND) [PMID 15989967]; MED11 (BIND) [PMID 15989967]; MED19 (BIND) [PMID 15989967]; MED21 (BIND) [PMID 15989967]; MED25 (BIND) [PMID 15989967]; PADI4 (BIND) [PMID 15345777]; POLR2A (BIND) [PMID 15899964, 16009131]; RBL2 (BIND) [PMID 15525513]; SHBG (BIND) [PMID 15862967]; SP1 (BIND) [PMID 14980218]; TAF1 (BIND) [PMID 15899964]; TP53 (BIND) [PMID 14980218].